Stress Disorders, Traumatic
Homo sapiens, Harmonizome dataset HuGE Navigator Gene-Phenotype Associations

Set type: phenotype
Association: gene-phenotype associations by automated GWAS curation
Measurement: genetic association by text-mining

Genes (17):
COMT, CRHR1, DRD4, FKBP5, HTR1A, HTR1B, HTR1D, HTR2A, HTR3A, HTR3C, HTR3D, HTR3E, HTR5A, MAOA, NR3C2, SLC6A4, TPH2
